L-proline transmembrane transporter activity
Schizosaccharomyces pombe, Gene Ontology annotations

Enables the transfer of L-proline from one side of a membrane to the other. L-proline is pyrrolidine-2-carboxylic acid.

Identifier: GO:0015193
Parent terms: is a neutral L-amino acid transmembrane transporter activity; is a L-amino acid transmembrane transporter activity
Aspect: molecular function
Evidence codes: ISO sequence orthology

Genes annotated directly (1):
- put4 (proline transmembrane transporter Put4): enables, ISO
